microRNA set: AUAUAAC
Species: Rattus norvegicus
Database: miEAA, miRBase Seed family mature

microRNAs (2):
rno-miR-344b-1-3p rno-miR-410-3p
